Thioredoxin domain
Saccharomyces cerevisiae, YeastEnrichr library InterPro Domains 2019

Set type: genes whose proteins contain a domain or belong to a family

Genes (16):
- GRX4 (monothiol glutaredoxin GRX4)
- TSA2 (thioredoxin peroxidase TSA2)
- EPS1 (protein disulfide isomerase EPS1)
- TSA1 (thioredoxin peroxidase TSA1)
- MPD2 (protein disulfide isomerase MPD2)
- PRX1 (thioredoxin peroxidase PRX1)
- DOT5 (thioredoxin peroxidase DOT5)
- MPD1 (protein disulfide isomerase MPD1)
- TRX2 (thioredoxin TRX2)
- TRX1 (thioredoxin TRX1)
- TRX3 (Trx3p)
- AHP1 (thioredoxin peroxidase AHP1)
- EUG1 (protein disulfide isomerase EUG1)
- SCO2 (putative thioredoxin peroxidase SCO2)
- GRX3 (monothiol glutaredoxin GRX3)
- PDI1 (protein disulfide isomerase PDI1)
